regulation of triglyceride metabolic process (GO:0090207)
Drosophila melanogaster, FlyEnrichr library GO Biological Process GeneRIF

Set type: genes linked to the term through PubMed papers that mention both

Genes (10):
192347, Akt, Cds, for, Hsp83, Mondo, p38a, Tmem18, tra2, trbl
